Organism: Homo sapiens
Source: ChEA3 tissue library, adipose
Content: genes co-expressed with the factor in samples of this tissue

Co-expressed genes (300):
CTXN1, IGFBP2, COL4A5, FRZB, RBM46, PCDHA12, CCDC190, MAB21L2, MSX2, PCDHB2, WLS, P3H2, PRSS35, MMP23A, DLX1, FZD2, NID2, AMH, AC234582.1, ARHGAP23, PI15, ELAVL2, ACTG2, PCDHA2, NLRP2,
NKAIN4, TGFB2, COL21A1, MATN3, COL9A3, COL11A1, SULT1E1, BMP1, LHX8, FIBIN, DLX2, GAL3ST3, MAGED2, FLRT3, PCDHGB6, CNTN5, CRACD, ENDOD1, ST6GAL2, PKIB, PSD2, ADAM23, FMO6P, TRIM62, OGDHL,
MMP23B, CACNA1H, ZSCAN1, CD82, CALY, COL1A1, TRIM9, NR2F2, SLC20A2, APLP1, EDN2, PCDHA11, IL26, EDNRA, PCDH10, MUC1, MAGED1, FHL2, KCNK12, PURG, LCNL1, CYP21A1P, CHPF, RP11-1166P10.1, GSDMC,
B4GALNT4, TUBB2B, PEBP4, RP11-359E7.3, IGF2, PAPLN, PIK3R2, ERBB2, DKK3, DAG1, ACTA2, COL27A1, COL8A2, ACTN1, F2RL2, SPEG, DSC3, SLC2A12, DKK2, CKMT1A, ICAM5, B3GALT2, TP53INP2, CRH, PLCH1,
MMP11, CALD1, SREBF2, KIAA1755, BUD13P1, LINC03040, FOXC2, IGF2BP1, PLXNB2, PFN2, CADM4, IDH2, MTSS2, VCL, GUCA1A, SLC4A2, TTYH3, MOGAT2, TMEM151A, NOXO1, EPHA7, C5, C4B, MAMSTR, SHROOM2,
TRIM46, MAB21L1, C1orf198, ARMC12, MAGED4, CLPTM1, ENTPD2, PCDHGB1, KRT17, SLC4A11, MEF2B, TRIM67, POU3F1, KLHL38, CLDN15, ECEL1P2, RARB, SIX2, EFNA2, OBSCN-AS1, GJB2, CPA4, MAGED4B, PDLIM7, PRSS12,
TRAF4, XXBAC-BPG248L24.12, ELN, MEX3A, AJUBA, SLC22A17, SYT8, SIX1, RP11-712B9.5, S100A5, NSMF, SLC2A5, CMBL, COL1A2, PRL, SULT4A1, MAGEL2, COL8A1, TMEM72, C19orf81, CHST2, AKR1B1, NPW, PTGDS, PPIF,
SMO, CYB561A3, FBXL16, CKMT1B, EXTL3, CCDC8, NCDN, EDIL3, FHDC1, PPP1R1C, FRMD7, AC016629.7, SALL1, TFG, PRDM11, SERINC2, JPH3, RP11-554D14.2, C4A, SLC16A13, ADAMTS3, RP13-608F4.5, RAMP1, TBC1D2, SLC39A7,
BAIAP2, OBSL1, MACROH2A2, ATP6AP1, PALLD, PIANP, SEPTIN5, GSTA1, CHI3L1, TEAD3, PLS1, IGSF9B, SUSD2, AL049829.1, ODAD2, ROGDI, SLC39A13, CNN2, RTL8B, TES, PSAPL1, FOXD4L1, TMEM198, DYRK1B, GPR62,
MAMDC2, NXPH4, AMN, NIPAL4, BGN, GJA1, RAD51AP2, PNMT, ARL4D, CCND3, ERG28, KLRG2, OLFML2A, SPTSSA, RP1-34B20.4, PRR15, GEMIN8P4, CDHR1, ANGPTL7, MPZL1, PPARGC1A, RP13-395E19.2, HP, FBXO16, TM9SF1,
SMARCA1, GLIS2, TAGLN, HPCA, AP000344.4, IL1R2, THSD4, PROSER2, NAT14, LCN2, CASKIN1, SEMA3D, GPC1, CACNG4, INS-IGF2, LIN28B, CHPF2, TMEM63B, NDST4, TRIM36, UCP1, SFTPD, SQLE, TLE4, EMC10,
KCNK1, UBFD1, TTC23L, SC5D, FGF21, CRMP1, SGPP2, LAPTM4B, WFDC2, MISP, GRIN2D, FNDC10, GPR37, PAQR9, FBXO2, FBLIM1, TPM2, AACS, MATCAP2, MRC2, CCDC160, CAMP, PSD, LLGL1, TP53I11

Transcription factor: KLF5 (KLF transcription factor 5)
